Organism: Mus musculus
Source: MSigDB 2026.2.Mm, GO biological process

Members (11):
Cep120, Poc5, Wdr90, Cpap, Ppp1r35, Cep295, Poc1b, Ccdc15, Chmp2a, Vps4b, C2cd3

Gene list: GOBP_CENTRIOLE_ELONGATION
centriole elongation
Exact source: GO:0061511
